Organism: Caenorhabditis elegans
Source: WormEnrichr library Phenotypes WormBase 2018
Set type: genes associated with a phenotype

Genes (26):
- 21ur-15583 (ncRNA)
- brc-1 (Breast cancer type 1 susceptibility protein homolog;RING-type E3 ubiquitin transferase BRCA1)
- brd-1 (BRCA1-associated RING domain protein 1)
- clk-6
- elt-3 (Transcription factor elt-3)
- K08A8.4 (ncRNA)
- K08A8.8 (ncRNA)
- mek-1 (Dual specificity mitogen-activated protein kinase kinase mek-1)
- nipi-3 (Protein nipi-3)
- nsy-1 (Mitogen-activated protein kinase kinase kinase nsy-1;mitogen-activated protein kinase kinase kinase)
- pmk-1 (Mitogen-activated protein kinase pmk-1)
- rad-51 (DNA repair protein RAD51 homolog)
- rad-54.B (DNA repair and recombination protein RAD54-like)
- rad-54.L (DNA repair and recombination protein RAD54-like)
- sek-1 (Dual specificity mitogen-activated protein kinase kinase sek-1)
- ser-5 (G-protein coupled receptors family 1 profile domain-containing protein)
- snf-12 (Sodium-dependent transporter snf-12)
- snt-1 (C2 domain-containing protein;Synaptotagmin-1)
- T19A6.1 (PQ-loop repeat-containing protein 1)
- tir-1 (ADP-ribosyl cyclase/cyclic ADP-ribose hydrolase;NAD(+) hydrolase tir-1;Sterile alpha and TIR motif-containing protein 1)
- tpa-1 (Protein kinase C-like 1)
- tph-1 (Biopterin-dependent aromatic amino acid hydroxylase family profile domain-containing protein)
- ubc-9 (SUMO-conjugating enzyme UBC9)
- unc-26 (Synaptojanin)
- wdr-23 (DDB1- and CUL4-associated factor 11 homolog)
- ZK1290.18 (ncRNA)

Set: cell stress response variant WBPhenotype:0000142
